PMC6208860-12035 2018 1036 MOESM1 ESM.docx-1-UP-regulated AD-genes 8
Homo sapiens, Enrichr library Rummagene signatures

Study: PMC6208860
Set type: gene sets mined from supplementary tables of open-access papers
Resource: https://rummagene.com/

Labelled up (65):
TUBD1, ZNF607, ZC3H12A, TPRA1, YAP1, ZNF217, VTI1A, TNXB, ZNF768, WDR6, TP53INP1, ZHX1, TNIP1, ZNF358, ZNF219, YBX1, UCK1, ZBTB40, WWOX, VMO1, TREM2, TPM2, TNPO1, ZNF524, YTHDF1,
VEGFB, VEZF1, TNXA, UBTD1, ZC3H11A, VAMP8, UIMC1, TRIP10, USP3, ZC2HC1C, TRIM8, ZDHHC18, ZC3H11B, ZFHX3, ZNFX1, ZNF395, TRIM38, VAT1, ZNF880, TUBB6, ZNF561, TTC38, UBALD2, ZNF438, ZNF266,
WDR81, WDFY2, ZBTB5, ZNRF3, USF2, ZFP36, ZNF692, ZNF672, RO60, ZNF562, WNK1, UXT, ZNF646, XKR8, TPD52L1
